# Nrf1 (nuclear respiratory factor 1) (part 3 of 3)

Organism: Mus musculus
Source: UniBind robust binding sites
Method: ChIP-seq peaks with a well-placed motif match, within 1000 bases of a transcription start site; from most of the collection's experiments

Genes with a site, most supported first, continued:
Zkscan2, Nsmce1, Aldoa, Phkg2, Gm28198, Stx1b, Inpp5f, Gm43580, Acadsb, Ikzf5, Gm16764, Zranb1, Inpp5a, Syce1, Ptdss2, Slc25a22, Rplp2, Cd151, Gm10575, Tspan4, Prr33, Mcf2l, ENSMUSG00000086770, Rasa3, Dlgap2,
Kbtbd11, ENSMUSG00000095766, Smim19, Slc20a2, Plekha2, ENSMUSG00000110148, Ddhd2, Gm17484, Rbpms, Dctn6, Saraf, Prag1, AI429214, Tusc3, Mtmr7, Acsl1, Mfap3l, ENSMUSG00000109930, Sh3rf1, Zfp781a, Lpar2, Ncan, ENSMUSG00000101854, Gm35256, Nr2f6,
Ano8, Rasd2, Arhgap10, ENSMUSG00000097882, Lsm6, Elmod2, Clgn, Gipc1, G430095P16Rik, Syce2, Zfp791, Crnde, Nup93, Dok4, Kifc3, Ndrg4, Got2, Pdp2, B3gnt9, Hsf4, Nol3, Cdh3, Tango6, Ap1g1, Marveld3,
Ddx19b, ENSMUSG00000084808, Tmem231, Nudt7, Dynlrb2, Cdyl2, Gcsh, Mir7687, Slc7a5, ENSMUSG00000074052, Cyba, Ankrd11, Spire2, Dbndd1, Pgbd5, Tsnax, Map10, Kcnk1, Pard3, Gm32856, Cep126, Slc36a4, Icam4, Gm26592, ENSMUSG00000110915,
Dock6, Epor, Prkcsh, Odad3, Rp9, Igsf9b, Barx2, Pknox2, Scn3b, Hmbs, Pcsk7, Rnf214, 4930448E22Rik, Gm31816, Drd2, Tex12, Pih1d2, Nkapd1, Dixdc1, AI593442, Gm1715, Elmod1, Hmg20a, Peak1, Lingo1,
Prmt2ip, Rpp25, Adpgk, Arih1, Spesp1, Igdcc3, Plekho2, M5C1000I18Rik, C2cd4b, Lysmd2, Scg3, Gclc, Cgas, Slc17a5, Col12a1, Elovl4, Bckdhb, Gm36278, Tent5a, Snap91, Snhg5, Gm10634, Mthfsl, 9330159M07Rik, Gm26611,
Atp1b3, Rnf7, Slc35g2, Amotl2, Rab6b, Tmem108, Gm37563, Dusp7, Dock3, ENSMUSG00000092963, Sema3f, Rbm5, Bsn, Gm37230, Gm37247, Usp4, Ndufaf3, ENSMUSG00000092915, ENSMUSG00000103103, Mir191, P4htm, Nme6, ENSMUSG00000070282, Als2cl, Tmie,
Mir128-2, Fbxl2, Gpd1l, ENSMUSG00000098161, Gm2415, Gm16295, Ctdspl, Myrip, Gm26618, Praf2, Pim2, Pcsk1n, Xk, Rpgr, Mpc1l, Slc9a7, Ndufb11, Rbm10, Uba1, Zfp300, Klhl13, Gm14523, ENSMUSG00000118439, Rhox2-ps, Gria3,
Utp14a, Fsip2l, Phf6, Map7d3, Rbmx, Ids, Cd99l2, Haus7, Atp2b3, Gdi1, ENSMUSG00000048709, Cfap47, Mageb16, Nr0b1, Nalf2, Rtl5, Phka1, Chic1, Tsix, Magee2, Rps6ka6, Hdx, Zfp711, Pcdh19, Taf7l,
Bhlhb9, Rab9b, Lrch2, Tro, Gnl3l, Gm15138, Ribc1, Smc1a, Ubqln2, Cnksr2, Map7d2, Msl3, Mrpl15, Gm19026, Ncoa2, Gm28755, Gm7094, ENSMUSG00000099343, Ogfrl1, Lmbrd1, Arid5a, Cnnm4, Sema4c, ENSMUSG00000087589, Mgat4a,
Cracdl, Lipt1, Aff3, Chst10, Npas2, Tbc1d8, Map4k4, Tpp2, Bivm, Ercc5, Nabp1, Myo1b, Stat1, Gtf3c3, Mob4, Fzd7, Fam117b, Ica1l, ENSMUSG00000102140, Fzd5, Idh1, Map2, Acadl, ENSMUSG00000101387, Ikzf2,
Atic, Ttll4, Abcb6, Speg, Asic4, Chpf, Tmem198, Acsl3, Utp14b, A630001G21Rik, Ecel1, Dgkd, Sh3bp4, Per2, Rnpepl1, 5033417F24Rik, Dtymk, St8sia4, Macir, Gm53038, Bcl2, Vps4b, Cdh7, Gm28466, Ralb,
Slc35f5, Dars1, Mapkapk2, Dstyk, Cntn2, Snrpe, Gm15851, Ptpn7, Ptprv, Nav1, Csrp1, 4933436E23Rik, Cdc73, Glrx2, Ptgs2os2, Ivns1abp, ENSMUSG00000100954, Tsen15, Colgalt2, Npl, Glul, Teddm2, Mir8114, Gm28286, Stx6,
Cep350, ENSMUSG00000102833, Fam20b, ENSMUSG00000049881, Rasal2, Rabgap1l, Zbtb37, Gas5, Gm26224, Vamp4, Prrc2c, Gm32569, Tiprl, Mpc2, Dcaf6, ENSMUSG00000091393, Tada1, Uck2, ENSMUSG00000102909, Lmx1a, Uap1, Gm37748, Nos1ap, Atf6, Ly9,
Cd48, ENSMUSG00000103083, Fh1, Exo1, Akt3, Itpkb, ENSMUSG00000055676, Lin9, Gm38293, H3f3a, H3f3aos, Lbr, Enah, Susd4, Gm37542, Dusp10, 1700056E22Rik, Iars2, Gm37785, Slc30a10, Gm2061, Tgfb2, Gm29491, Kctd3, Ptpn14,
Atf3, D730003I15Rik, Nenf, Traf5, Gm26879, Gm10516, Gm37055, Rcor3, Ulbp1, Lrp11, Sash1, Epm2a, Stx11, Adgrg6, ENSMUSG00000111888, ENSMUSG00000019865, Vta1, Heca, Map3k5, Ahi1, ENSMUSG00000110967, E030030I06Rik, Gm40614, Ptprk, Gm18729,
Fyn, Rev3l, Traf3ip2os1, Wasf1, Cdc40, Smpd2, Ppil6, ENSMUSG00000085666, ENSMUSG00000094955, Cd24a, Prep, Hace1, Asf1a, Mcm9, Man1a, Gm16998, Ddit4, Gm36750, Sgpl1, Sar1a, ENSMUSG00000112581, Fam241b, Supv3l1, 4930507D05Rik, Kifbp,
ENSMUSG00000105203, Ddx50, Slc25a16, ENSMUSG00000088674, Lrrtm3, Egr2, Cdk1, Slc16a9, Fam13c, Ube2d1, Lrrc75b, Gstt1, Gstt2, Derl3, Chchd10, Sumo3, Gm49325, Lrrc3, Icosl, Tektl1, Plpp2, Tpgs1, Fstl3, Palm, Plppr3,
ENSMUSG00000095615, Arhgap45, Cbarp, Fam174c, Pwwp3a, Adamtsl5, Plk5, Btbd2, Zfr2, Gm16105, Celf5, Ncln, Gna15, Gm47697, Tle5, Nopchap1, ENSMUSG00000112326, Gm19989, ENSMUSG00000054027, Nup37, Parpbp, Metap2, Fgd6, Vezt, Gm49628,
Plxnc1, Ccdc59, Mettl25, Pawr, Gm36283, Osbpl8, Phlda1, Gm8942, Rab21, ENSMUSG00000112301, Gm48903, Rap1b, Dyrk2, Helb, Wif1, Ctdsp2, B4galnt1, Stat6, Ankrd52, ENSMUSG00000088393, Nabp2, Rnf41, Myl6, Myl6b, Gm26876,
Pym1, Dnajc14, Osbp2, Castor1, Ap1b1, Znrf3, Polm, ENSMUSG00000086839, Purb, Nacad, Gm11992, Sun3, Upp1, Ddc, Cobl, Etaa1, ENSMUSG00000086468, Cep68, Slc1a4, ENSMUSG00000092626, Xpo1, Papolg, ENSMUSG00000084769, ENSMUSG00000085167, Pnpt1,
Ccdc88a, Rtn4, Acyp2, Stc2, Rhbdf1, Pttg1, Clint1, Cdk2ap1rt, Tbc1d9b, Gm26542, Phykpl, Hnrnpab, N4bp3, D930048N14Rik, Xtbd1, Uqcrq, Mir7671, Gm17334, Slc22a21, Slc22a4, P4ha2, Gm12224, Fnip1, Anxa6, Sh3bp5l,
Zkscan17, 4933439C10Rik, Rasd1, 4930412M03Rik, Flii, Tmem11, Map2k3, Map2k3os, Gm45605, Specc1, Cenpv, Mmgt2, Cox10, ENSMUSG00000087497, Glp2r, Myh10, Vamp2, Cyb5d1, Naa38, Zbtb4, Nlgn2, Tmem256, Phf23, Gm21988, Rnasek,
Alox12e, Camta2, Dhx33, Smtnl2, Spns2, Atp2a3, Haspin, Mettl16, 1700016P03Rik, Prpf8, Rflnb, Tlcd3a, Abr, Nufip2, Traf4, Mir7653, Supt6, Sdf2, Ift20, Tnfaip1, ENSMUSG00000084969, Suz12, Cct6b, Zfp830, Rffl,
Rad51d, Nle1, Ap2b1, Synrg, Mrm1, Usp32, Appbp2, Appbp2os, ENSMUSG00000088136, ENSMUSG00000088091, Dhx40, Ypel2, Smg8, ENSMUSG00000098925, ENSMUSG00000105115, Dynll2, Scpep1, Ca10, Ppp1r9b, Phospho1, ENSMUSG00000099107, ENSMUSG00000099133, Hoxb3os, Npepps, Gm11592,
ENSMUSG00000085586, ENSMUSG00000093004, Plxdc1, Cacnb1, Gm11629, Stac2, Pgap3, Erbb2, Ikzf3, Ormdl3, Psmd3, ENSMUSG00000085955, Cdc6, Rara, Igfbp4, P3h4, Rab5c, Stat5b, Stat5a, Stat3, Gm11615, Rnd2, Dhx8, Mpp3, Slc25a39,
ENSMUSG00000085733, Cyb561, Gm9910, Dcaf7, Bptf, ENSMUSG00000085245, Psmd12, Helz, ENSMUSG00000059706, Prkar1a, Sstr2, Cdc42ep4, Nt5c, Sumo2, Gga3, Mrps7, Itgb4, Ubald2, Jmjd6, Mettl23, Gm11731, Gm34418, ENSMUSG00000054418, 6030468B19Rik, Syngr2,
Gm20708, Cbx8, Endov, A930037H05Rik, Chmp6, 0610009L18Rik, Actg1, Mir6935, Faap100, Oxld1, Ccdc137, Gps1, Rfng, Tex19.2, Foxk2, Fn3k, Tbcd, Gm26520, Dnmt3a, Itsn2, Gm3625, Fkbp1b, Atad2b, Ldah, ENSMUSG00000112694,
Sdc1, ENSMUSG00000096940, Ttc32, Rdh14, Gm48607, Ntsr2, ENSMUSG00000113093, Gm49330, Asap2, Id2, Rnf144a, Mir6538, Eipr1, Prkar2b, Ccdc71l, Atxn7l1, F730043M19Rik, Gm47012, Gm36971, Ralgapa1, ENSMUSG00000046747, ENSMUSG00000092949, ENSMUSG00000112649, Sec23a, Mia2,
Mgat2, Rpl36al, Pole2, Gm47545, Atl1, Map4k5, Pygl, F730035M05Rik, Trim9, ENSMUSG00000112945, Frmd6, ENSMUSG00000113900, Six1, Hif1a, Gphn, Gm48226, Vti1b, Actn1, Smoc1, Pcnx1, Sipa1l1, Gm48242, Dpf3, Acot2, Acot6,
Pgf, Tmed10, Gm47819, Fos, Batf, Tmed8, Samd15, Ism2, Spata7, Eml5, 1700064M15Rik, Gm10432, Ttc7b, Trip11, ENSMUSG00000093579, Gm45777, Otub2, ENSMUSG00000088789, Mir3069, Glrx5, ENSMUSG00000113722, Vrk1, Ccnk, Setd3, Ccdc85c,
Dlk1, Gm34785, Dio3, Mir1247, Dio3os, Zfp839, Rcor1, Tnfaip2, Gm48248, Coa8, Bag5, Klc1, Zfyve21, Xrcc3, Tdrd9, Akt1, Zbtb42, Gpr132, ENSMUSG00000097476, Brf1, 9230104M06Rik, Mta1, Crip1, Esyt2, Gm48079,
Sp8, Gm35413, Pfkp, Dip2c, Ryr2, Ero1b, Inhba, Mir1983, Zfp184, Gm11280, H2bc7, H2ac7, ENSMUSG00000105924, H1f2, Carmil1, Aldh5a1, ENSMUSG00000086448, Serpinb6a, 1110046J04Rik, Fars2, Lyrm4, Nrn1, Bmp6, Mcur1, Mylip,
Nup153, Dek, ENSMUSG00000114681, Rnf144b, Ptpdc1, Fam120a, Fgd3, Ippk, Cenpp, Nol8, ENSMUSG00000091383, ENSMUSG00000106200, Sema4d, Simc1, ENSMUSG00000080454, Cltb, Dok3, Macroh2a1, Neurog1, Fbxl21, Idnk, Gm48295, Ubqln1, Gkap1, Ntrk2,
Ptch1, ENSMUSG00000102282, Zfp367, Habp4, Cdc14b, 1810034E14Rik, Zfp457, Zfp874a, Gm38307, Zfp874b, Adcy2, ENSMUSG00000113121, Ice1, Clptm1l, Tert, Tppp, Gm15912, Arb2a, Nr2f1, Nr2f1os, ENSMUSG00000089827, Polr3g, Mblac2, Cetn3, ENSMUSG00000097793,
Mef2c, Ccnh, Acot12, 4833422C13Rik, Mtx3, Polk, Cert1, Ankrd31, Map1b, Gm26559, Ccdc125, Rnf180, ENSMUSG00000114307, Gm38397, Setd9-ps, Gm15287, Map3k1, Slc38a9, Mir449c, Cdc20b, Cspg4b, Emb, Gm17509, Zbtb35, Pdhb,
Atxn7, Thoc7, Top2b, Ube2e1, Ppp3cb, 1810062O18Rik, Chchd1, ENSMUSG00000097577, Ndst2, Samd8, Lrmda, Gm32307, Gm47920, Zcchc24, Hesx1, Selenok, Glt8d1, Spcs1, Nt5dc2, Ankrd28, Ogdhl, Ptpn20, Ghitm, ENSMUSG00000114196, ENSMUSG00000115354,
Gm15222, Gmfb, Gch1, Fbxo34, Supt16, ENSMUSG00000097533, Chd8, Homez, Ripk3, Zdhhc20, Mipep, Mipepos, ENSMUSG00000102151, Pinx1, Elp3, Esco2, Ccdc25, Scara3, Ptk2b, Pnma2, Rhobtb2, ENSMUSG00000114446, Fhip2b, Dmtn, Itm2b,
Esd, Slc25a30, Tpt1, Gm4285, Tnfsf11, Vwa8, Sugt1, Pcdh8, Gm32455, Pcdh20, Bora, Mzt1, Gm49219, Tbc1d4, Fbxl3, Obi1, ENSMUSG00000060143, Abcc4, Farp1, Stk24, ENSMUSG00000075465, Tmtc4, Oxct1, ENSMUSG00000087221, Lifr,
Lmbrd2, Skp2, Tspyl5, Mtdh, Stk3, Rnf19a, Ankrd46, Zfp706, Gm26766, Klf10, ENSMUSG00000097232, Angpt1, ENSMUSG00000097805, Samd12, Deptor, Derl1, 9130401M01Rik, Atad2, Ntaq1, Myc, Peg13, Ago2, Mroh5, Ly6k, Mafa,
Gfus, Iqank1, Puf60, Nrbp2, Smpd5, Exosc4, Scrt1, 1110038F14Rik, Gm35933, Myh9, Ncf4, Tst, Mpst, Cyth4, Nol12, Gcat, Galr3, Eif3l, Pla2g6, Maff, Csnk1e, Josd1, Gtpbp1, Sun2, Gm16576,
Dnal4, Nptxr, Gm24204, Ep300, ENSMUSG00000080527, ENSMUSG00000103520, L3mbtl2, Tob2, Gm49476, Polr3h, Mei1, Mir33, Naga, Cyb5r3, Gm49463, Tspo, Sult4a1, ENSMUSG00000116072, 5031439G07Rik, Tbc1d22a, Tafa5, Hdac10, Ppp6r2, Sco2, Arsa,
C230037L18Rik, Rabl2, Cpne8, Abcd2, Slc2a13, Zcrb1, Pphln1, Twf1, Hdac7, Rnd1, Ddn, ENSMUSG00000097414, Prkag1, Gm49437, ENSMUSG00000116506, Kcnh3, Cers5, Dip2b, Tmt1a, Slc11a2, Gm5475, Csrnp2, Pou6f1, Gm49492, Scn8a,
Fignl2, Tamalin, A330009N23Rik, Slc61a1, Calcoco1, Hoxc10, Hoxc9, Tfap4, Cdip1, Ubald1, Nagpa, Carhsp1, Tvp23a, Dexi, Litaf, Snx29, Cebpd, Dnm1l, 2610318N02Rik, Mir301b, Gm24927, Dgcr2, Gm20518, Ess2, Arvcf,
2510002D24Rik, Gm28539, Klhl24, Ece2, Clcn2, Etv5, Dgkg, P3h2, Ccdc50, Gm26569, Pigz, Senp5, Pak2, Pcyt1a, Hacd2, ENSMUSG00000116840, Adprh, ENSMUSG00000097576, B4galt4, Mir568, Ccdc191, Qtrt2, G730013B05Rik, Cblb, Nxpe3,
Riox2, Zfp654, Cggbp1, Hspa13, Gabpa, Bach1, Grik1, Tiam1, Sod1, Scaf4, Eva1c, Cfap298, ENSMUSG00000116607, A930006K02Rik, Gm49626, Gm49625, Cbr1, Dop1b, Erg, Ets2, Brwd1, Dscam, Fam3b, Scaf8, Gm21926,
Arid1b, ENSMUSG00000101133, Zdhhc14, Snx9, Rnaset2a, Gm49673, Map3k4, 4732491K20Rik, Slc22a3, ENSMUSG00000089525, Mrpl18, Tcp1, Tcte2, Afdn, Gm49936, Dact2, Gm34510, Rgmb, Ppp2r1a, Gm49761, ENSMUSG00000049202, Zfp943, Zfp942, Gm7072, Zfp944,
Zfp758, 6330415G19Rik, Gm53023, Pdpk1, ENSMUSG00000085185, Ntn3, Tedc2, Rnps1, D330041H03Rik, Zfp598, Noxo1, Gfer, Tbl3, Nme3, Uqcc4, Jmjd8, Stub1, Capn15, 1700022N22Rik, Nme4, Mrpl28, Neurl1b, Zbtb9, Gm50253, Itpr3,
Snrpc, Zfp523, ENSMUSG00000117171, Tead3, Fkbp5, Brpf3, ENSMUSG00000117301, Ubash3a, Sik1, Adamts10, Gm19412, Ring1, Mir219a-1, Gm26940, Mir219c, Hsd17b8, Ehmt2, H2-D1, H2-Q4, ENSMUSG00000079505, Ddr1, Flot1, Mdc1, ENSMUSG00000092556, Hsp90ab1,
Vegfa, Mad2l1bp, Lrrc73, Cul9, Pex6, Trerf1, Mrps10, Taf8, Ccnd3, Tomm6, Tomm6os, Lrfn2, Rab5a, Mpnd, Ubxn6, Hdgfl2, Sema6b, Tnfaip8l1, Fem1a, Kdm4b, Znrf4, Micos13, Lonp1, Nrtn, Man2a1,
Ppp4r1, Mtcl1, Gm49937, Arhgap28, Epb41l3, Akain1, ENSMUSG00000096988, Myl12b, Spdya, Galm, Haao, Ppm1b, 1110020A21Rik, Six2, Rhoq, Socs5, Calm2, Epcam, Kcnk12, Msh6, 1700116H05Rik, Nrxn1, Mettl4, 2700099C18Rik, Map3k8,
4833419F23Rik, Gm50096, ENSMUSG00000103138, Colec12, Abhd3, 4930563E18Rik, Rmc1, Npc1, Gm49970, Zfp521, Ss18, Zfp397, Mocos, Fhod3, ENSMUSG00000054745, Tpgs2, AW554918, Gm49980, Sap130, Lims2, Ercc3, Bin1, ENSMUSG00000097413, Stard4, Reep5,
Dnajc18, Sra1, Pcdhb18, Gnpda1, Ndfip1, Arhgap26, Gm15334, Nr3c1, Eif3j2, ENSMUSG00000093208, ENSMUSG00000118074, Ccdc112, ENSMUSG00000046487, Prr16, Marchf3, Rps14, Ndst1, Pdgfrb, Slc26a2, Ablim3, Piezo2, Atp8b1, Prelid3a, Spire1, Psmg2,
Cep76, Tcf4, ENSMUSG00000088144, Ark2n, ENSMUSG00000056682, ENSMUSG00000087838, Slc66a2, ENSMUSG00000097593, Nfatc1, Sall3, Gm27239, Gm50413, Ptgr3, Dipk1c, ENSMUSG00000089760, Tesmin, ENSMUSG00000117739, Coro1b, Ankrd13d, Actn3, Zdhhc24, Peli3, Mrpl11, Sf3b2, Gm50203,
Eif1ad, Banf1, 4930481A15Rik, Ccdc85b, Efemp2, Ovol1, ENSMUSG00000117861, Malat1, Gm37376, ENSMUSG00000098543, ENSMUSG00000098974, Cdc42ep2, Capn1, Cdc42bpg, Rasgrp2, Nrxn2, Gm14965, Ppp1r14b, Vegfb, Nudt22, Rcor2, Mark2, Spindoc, ENSMUSG00000118280, Zbtb3,
Bscl2, Uqcc3, Mta2, ENSMUSG00000114220, Fads3, Dagla, Dtx4, Psat1, Prune2, ENSMUSG00000118047, Cemip2, Dmrt3, Smarca2, Kcnv2, Minpp1, Gm54639, A330032B11Rik, Gm25268, Tctn3, Entpd1, Slit1, R3hcc1l, Entpd7, 4933403J19Rik, Mrpl43,
Twnk, Sfxn3, Pdzd7, Gm29594, Fbxw4, Hps6, Actr1a, Pdcd11, Atp5mk, Sh3pxd2a, Smc3, Zdhhc6, Vti1a, 6720468P15Rik, Prlhr, Sfxn4, Acbd7, Dclre1c, Gm37975, Trdmt1, Vim, Skida1, Commd3, Bmi1, Pdss1,
ENSMUSG00000069136, Acbd5, Arrdc1, Dph7, Nsmf, ENSMUSG00000092845, Rnf208, Tprn, Uap1l1, Traf2, Nacc2, ENSMUSG00000087595, Notch1, Slc2a6, Vav2, Olfm1, Gm22675, Tsc1, Ntng2, Rapgef1, Gle1, Sptan1, Nup188, Dolk, Miga2,
Ntmt1, Fnbp1, Ncs1, Ass1, Gm13426, Fubp3, Ciz1, 6330409D20Rik, Stxbp1, Mvb12b, Phf19, Cntrl, Gsn, Gm35202, Ttll11, Dennd1a, Rif1, Galnt13, Nr4a2, Marchf7, Ly75, Rbms1, Gca, Spc25, Mettl5,
ENSMUSG00000085735, Ubr3, Dlx1, Dlx1as, Itga6, Pdk1, Gpr155, ENSMUSG00000087176, Hoxd8, Rbm45, Itga4, Neurod1, Nckap1, Rtn4rl2, ENSMUSG00000080752, Slc39a13, Arhgap1, Dgkz, ENSMUSG00000087018, Cry2, Slc35c1, ENSMUSG00000085261, Prdm11, Hsd17b12, Prr5l,
Elf5, Lmo2, D430041D05Rik, Hipk3, Depdc7, Prrg4, Paupar, Lgr4, Lpcat4, Fmn1, Dph6, Gm13972, Meis2, Bub1b, Inafm2, Knstrn, Bahd1, Vps18, Gm28042, ENSMUSG00000087458, Jmjd7, Sptbn5, Ehd4, Haus2, Lrrc57,
Hypk, Serinc4, B2m, Sqor, Secisbp2l, Snrnp200, 1810024B03Rik, Dusp2, Adra2b, Slc20a1, Gm56350, Itpa, Adissp, ENSMUSG00000087405, Shld1, Ankef1, Tasp1, Ovol2, ENSMUSG00000084837, Crnkl1, Cfap61, Kiz, Acss1, E130215H24Rik, Ninl,
Nsfl1c, Slc52a3, Rbck1, Sox12, Pofut1, Plagl2, Nol4l, Dnmt3b, ENSMUSG00000079000, Snta1, Necab3, Zfp341, ENSMUSG00000097602, Chmp4b, Raly, ENSMUSG00000084897, Acss2, Mmp24os1, Eif6, Gm16098, Nfs1, Romo1, Phf20, Cnbd2, Scand1,
Tgif2, Rpn2, Mroh8, Bpi, Ppp1r16b, Ywhab, Tomm34, Zfp335, Zfp335os, Slc35h1, Ocstamp, Ncoa3, Gm11464, Arfgef2, Slc9a8, Kcng1, Sall4, Gm14261, ENSMUSG00000085158, Mims2, Ctcfl, ENSMUSG00000087382, Gnasas1, Ctsz, Hrh3,
Arfgap1, Eef1a2, Zgpat, Arfrp1, Zfhx4, Zc2hc1a, Il7, Gm16685, Hey1, Zfand1, Lrrcc1, E2f5, ENSMUSG00000048106, Gyg1, Gm2979, Exosc9, Bltp1, Ankrd50, Larp1b, 2400006E01Rik, Pabpc4l, 4930577N17Rik, 5031434O11Rik, Gm38200, Setd7,
Foxo1, Gm20402, Frem2, Supt20, Sertm1, Tsc22d2, Erich6, Tgif1-ps, P2ry1, ENSMUSG00000102564, Ccnl1, Gm37305, Shox2, Kpna4, B3galnt1, Nmd3, Gm37256, Rapgef2, 6430573P05Rik, ENSMUSG00000102595, Cd1d1, Kirrel1, Hdgf, Gm43714, Msto1,
Hcn3, Efna3, Efna4, ENSMUSG00000097004, Adar, Gm8969, Rab13, Rps27, Gatad2b, ENSMUSG00000105350, Tdrkh, ENSMUSG00000097515, Gm42463, Tuft1, ENSMUSG00000085250, Gm15264, Vps72, Sema6c, Ensa, Rprd2, Anp32e, Plekho1, Sv2a, H2ac21, Gm15444,
H2ac19, ENSMUSG00000106587, H2ac18, Gm20634, ENSMUSG00000105610, ENSMUSG00000095701, Polr3gl, Lix1l, Pias3, Gm42819, Trim45, Atp1a1, St7l, Capza1, Dennd2d, Lrif1, Kcna3, Rbm15, Slc25a24, Gm19391, ENSMUSG00000105509, Agl, Ptbp2, Slc44a3, A530020G20Rik,
Gclm, Sec24d, Tifa, Sec24b, Col25a1, Cyp2u1, ENSMUSG00000097761, Aimp1, Tbck, Ints12, Gstcd, Tet2, Gm42567, Bdh2, Nfkb1, Ppp3ca, Dnajb14, Pdlim5, Pkn2, 9530052C20Rik, Gm43646, Lmo4, Sh3glb1, Odf2l, Rpf1,
ENSMUSG00000103349, Adgrl2, Gm43573, ENSMUSG00000097293, Ak5, Slc44a5, Cryz, Tyw3, 1810013D15Rik, Cth, Ankrd13c, Ubxn2b, Rab2a, Ints8, Runx1t1, Mmp16, Ggh, Lyrm2, Pm20d2, Smim8, Spink4, Nfx1, Enho, Gm12406, Stoml2,
Atosb, ENSMUSG00000096974, ENSMUSG00000087142, Reck, Dcaf10, Igfbpl1, Tmod1, Anks6, Nr4a3, Tmeff1, Mexis, Tal2, Gng10, Susd1, Slc31a2, B230208B08Rik, Zdhhc21, Psip1, Adamtsl1, Slc24a2, Cdkn2b, Jun, Dock7, Atg4c, ENSMUSG00000087332,
ENSMUSG00000092763, Raver2, Leprot, Pcsk9, Ssbp3, Tmem59, Tceanc2, Lrp8, Lrp8os3, Trabd2b, Cmpk1, Gm24045, Tal1, Nsun4, Lrrc41, Uqcrh, Ccdc17, C530005A16Rik, Rps8, Gm26330, Snord55, Eri3, B4galt2, Gm12841, Atp6v0b,
Ipo13, Med8, Szt2, Tmem125, Slc2a1, Rimkla, Frg2f1, Ppt1, Cap1, Mfsd2a, ENSMUSG00000086443, Rragc, Gm12905, Utp11, Yrdc, 1110065P20Rik, Maneal, Dnali1, Snip1, Zc3h12a, Grik3, Oscp1, Thrap3, Adprs, Gja4,
Zscan20, Ak2, Hpca, Fndc5, Zbtb8a, Marcksl1, Tmem39b, Hcrtr1, Tinagl1, Laptm5, Snora16a, Snhg12, ENSMUSG00000105911, Wasf2, Tmem222, Gpn2, Arid1a, Hmgn2, Dhdds, Selenon, Lypla2, Id3, Asap3, Kif17, Tmco4,
Micos10, Iffo2, Igsf21, ENSMUSG00000086159, Rcc2, Plekhm2, Gm13169, Gm13142, Plod1, Kif1b, Ctnnbip1, Gm24381, ENSMUSG00000084807, Per3, Phf13, Plekhg5, Espn, Hes2, ENSMUSG00000081544, Gpr153, Kcnab2, Nphp4, Lrrc47, Arhgef16, Prxl2b,
Ski, 5830444B04Rik, Cdk11b, Gm16023, Mxra8os, Gm16008, Agrn, Noc2l, ENSMUSG00000093279, Lrrd1, Cldn12, Steap2, Gnai1, Orc5, 6030443J06Rik, Pus7, Snhg26, Slc4a2, Rheb, Actr3b, ENSMUSG00000090671, Insig1, Gm26608, Kcnk3, Slc5a6,
Atraid, Gm43659, ENSMUSG00000106950, Mrpl33, Fosl2, Pisd, Depdc5, Maea, Fgfr3, Mxd4, Tnip2, Rgs12, Sh3tc1, Man2b2, Evc, Bod1l, Gm42555, Lcorl, ENSMUSG00000105459, Anapc4, Tbc1d19, Pgcka1, Rell1, Klf3, ENSMUSG00000097640,
ENSMUSG00000106205, Kctd8, ENSMUSG00000093129, Guf1, ENSMUSG00000107291, Atp10d, Scfd2, Gm6116, Chic2, Tmem165, Cracd, ENSMUSG00000103529, Utp3, Rufy3, Nup54, Shroom3, Anxa3, Paqr3, Enoph1, Mrps18c, Helq, Gm43511, Arhgap24, 1700016H13Rik, Lrrc8d,
Gm26872, Brdt, Ube2d2b, Ccdc18, Tmed5, Fgfrl1, Zfp932, ENSMUSG00000097863, Zfp605, Pus1, Wscd2, Gltp, Mlec, Dynll1, ENSMUSG00000086368, Triap1, Gatc, Suds3, ENSMUSG00000086047, Vsig10, ENSMUSG00000072688, Hectd4, Sh2b3, Pheta1, ENSMUSG00000104719,
Arpc3, Gm10064, Camkk2, Gm43684, Orai1, ENSMUSG00000106555, Psmd9, Mlxip, Diablo, Hip1r, Ogfod2, ENSMUSG00000085433, Arl6ip4, Pitpnm2, Cdk2ap1, Tmed2, Dnah10, ENSMUSG00000106082, Scarb1, Fzd10os, Fzd10, Mrps17, Gusb, Tpst1, Rabgef1,
Gtf2ird1, Gm42882, Clip2, Gm42884, Tmem270, Cldn13, Bud23, Dnajc30, Tbl2, Fzd9, Por, Muc17, ENSMUSG00000106237, Spacdr, Mepce, Get4, Gpr146, Gm16122, Snx8, Fbxl18, Zfp853, Gm43397, Grid2ip, Kdelr2, Gm20635,
Rac1, Usp42, ENSMUSG00000097287, Bhlha15, Atp5mf, Zkscan14, Mtif3, Slc7a1, Ubl3, ENSMUSG00000106899, 2210417A02Rik, Gm15408, Tex26, Hsph1, ENSMUSG00000106674, N4bp2l1, Casd1, Slc25a13, Phf14, St7, Asz1, Fam3c, Pot1a, Gm20756, Lrrc4,
Rbm28, Impdh1, ENSMUSG00000092956, Mest, Copg2, ENSMUSG00000085321, Mkln1, Mkln1os, Podxl, Cald1, Mtpn, Zc3hav1l, Parp12, 4930599N23Rik, Dennd2a, Braf, Ephb6, Zyx, Gm44284, Zfp467, Lrrc61, Repin1, Gm44965, Spmip4, Mir148a,
Hoxa1, Hotairm1, ENSMUSG00000098537, Hoxa4, Jazf1, Znrf2, Nod1, Herc6, Snca, Atoh1, Ndnf, Prdm5, ENSMUSG00000085689, Gng12, ENSMUSG00000053442, Gadd45a, E230016M11Rik, Rnf103, Reep1, Mat2a, Particl, Tcf7l1, Tmsb10, Mrpl19, Aup1,
Htra2, Lbx2, Mrpl53, ENSMUSG00000087578, Wbp1, Gm44287, Mthfd2, Gm43890, Mob1a, Dguok, Paip2b, Exoc6b, Rab11fip5, Add2, Tgfa, Snrpg, Mxd1, Rab43, Rpn1, Slc41a3, ENSMUSG00000097693, 1810044D09Rik, ENSMUSG00000108574, Frmd4b, Foxp1,
Gm16433, Edem1, Prrt3, Gm44199, Vhl, Atp2b2, Slc6a11, Syn2, ENSMUSG00000097486, Plxnd1, Washc2, 9530062K07Rik, ENSMUSG00000042087, Zfp9, Cacna1c, Fbxl14, B4galnt3, Il17ra, Cecr2, Iqsec3, M6pr, Aicda, Gm5112, Eno2, P3h3,
Lpar5, Chd4, Mir7045, Nop2, Ltbr, ENSMUSG00000101191, Ccnd2, 9330179D12Rik, Parp11, Cracr2a, Fkbp4, Gm10069, 2310001H17Rik, Gabarapl1, ENSMUSG00000097675, Ybx3, Lrp6, Lockd, Grin2b, Gm26653, Recql, Golt1b, Kcnj8, St8sia1, ENSMUSG00000107839,
Etnk1, Kras, Gm15706, Ppfibp1, Mrps35, Cacng7, Mir935, Tnni3, Syt5, Tmem238, Zfp628, Zfp865, Epn1, Smim17, Zfp110, Zbtb45, Lig1, Zswim9, Selenow, Napa, Inafm1, Nova2, Rsph6a, Gm44698, Polr1g,
Gemin7, ENSMUSG00000108360, Pafah1b3, Hnrnpul1, Rab4b, Numbl, ENSMUSG00000084974, Shkbp1, Zfp59, Fam98c, ENSMUSG00000099098, Ppp1r14a, Dpf1, Gm44632, Nphs1os, Arhgap33, Zbtb32, Rbm42, Gramd1a, Gpi1, Garre1, Lsm14a, ENSMUSG00000108732, Cebpg, ENSMUSG00000108333,
Cebpa, Gm45091, Lrp3, Faap24, Zfp536, Gm44573, Zfp819, Lrrc4b, Flt3l, Dkkl1, Ppfia3, Mtag2, Gm45619, Kcna7, Ntf5, Abcc8, Tmem86a, Gm45474, Zdhhc13, Htatip2, Gabrb3, Entrep2, Selenos, Gm45081, Asb7,
Lins1, Synm, Gm45102, Gm44688, Fanci, ENSMUSG00000108616, Zfp710, Hddc3, Sec11a, Cpeb1, ENSMUSG00000109401, Homer2, Efl1, Saxo2, Tlnrd1, Abhd17c, ENSMUSG00000097016, Zfand6, 2610206C17Rik, Rab38, Tmem126b, Dlg2, Uvrag, Gm45185, Gdpd5,
Rps3, Snord15a, Arrb1, Atg16l2, Phox2a, Inppl1, ENSMUSG00000073985, Stim1, Taf10, ENSMUSG00000086414, Cyb5r2, Zfp143, ENSMUSG00000073867, Wee1, Far1, Cyp2r1, Plekha7, Xylt1, Gm45153, Smg1, 4930583K01Rik, Itpripl2, Thumpd1, ENSMUSG00000109404, Uqcrc2,
Gm45112, Polr3e, Cog7, Gm44987, Hs3st4, Gm27040, Xpo6, Rabep2, Tufm, ENSMUSG00000108382, Ppp4c, AI467606, Zfp764l1, Zfp688, Zfp629, Ctf1, Prss36, Mcmbp, Wdr11, Fam24b, Hmx2, Chst15, Eef1akmt2, Ptpre, Jakmip3,
Dpysl4, Pwwp2b, Fuom, Paox, Hras, Lrrc56, Pnpla2, Mob2, Cars1, ENSMUSG00000086828, Pnpla6, Ccl25, Elavl1, Arglu1, Mir7654, 9530052E02Rik, Irs2, Col4a1, Col4a2, Rab20, ENSMUSG00000096957, Arhgef7, ENSMUSG00000092656, Slc25a15, 1810012K16Rik,
Ikbkb, Tacc1, Ash2l, Kcnu1, Fnta, Zfp703, Adrb3, Unc5d, Ppp2cb, Gsr, Lonrf1, Slc7a2, Asah1, Gm6329, Cyp4v3, Wwc2, Tenm3, Wdr17, Hpgd, Galnt7, ENSMUSG00000110289, Hpf1, Clcn3, ENSMUSG00000045746, Nek1,
Klhl2, Tktl2, Psd3, Zfp930, Zfp869, Atp13a1, Tssk6, Tmem161a, Slc25a42, ENSMUSG00000087408, ENSMUSG00000109523, Fkbp8, Gm3336, Mpv17l2, Mast3, Arrdc2, Rpl18a, Use1, Abhd8, Tmem221, Zfp709, Zfp961, Fam32a, Slc35e1, ENSMUSG00000097000,
Hmgxb4, Hmox1, Smad1, ENSMUSG00000094594, Pkn1, Adgre5, Adgrl1, Samd1, Il27ra, Gm37352, D8Ertd738e, Trmt1, Nacc1, Nfix, Gadd45gip1, Junb, Tnpo2, Gpt2, Adcy7, Cyld, Chd9, Rpgrip1l, Fto, ENSMUSG00000110524, Ciapin1,
Coq9, Katnb1, Gins3, Cmtm3, Nutf2, ENSMUSG00000110586, Pskh1, Slc7a6, Sntb2, Psmd7, Phlpp2, Gm17344, Gm45888, ENSMUSG00000090039, Ddx19a, Aars1, Pdpr, Fa2h, Wdr59, Cmip, Plcg2, Mlycd, Taf1c, Klhl36, Zdhhc7,
A130014A01Rik, Irf8, Jph3, Gm37497, Zfpm1, Snai3, Rnf166, Ctu2, Vps9d1, Zfp276, Mc1r, Drc4, ENSMUSG00000110498, Cwf19l2, Gucy1a2, Yap1, Gm45494, 1700128F08Rik, Arhgap42, Cep57, Fam76b, Cdc37, Rab3d, Pigyl, Bmper,
Herpud2, Gm29642, Septin7, Eepd1, Acad8, Thyn1, Aplp2, Prdm10, 4930517E14Rik, Nfrkb, Kirrel3, Slc37a2, Gm48081, AW551984, Ubash3b, Sorl1, Usp2, Foxr1, Ddx6, Phldb1, Sidt2, Usp28, Alg9, Ppp2r1b, Rab39a,
Cib2, Dnaja4, Fbxo22, Gm23407, Rcn2, Snupn, Sin3a, Cox5a, Hexa, Celf6, Glce, Mir5133, Coro2b, Fem1b, Cln6, Smad3, Dennd4a, Parp16, Pdcd7, Spg21, Trip4, Rps27l, Ccnb2, Mindy2, Gm10642,
Tcf12, Gm44503, Dnaaf4, Ccpg1, Pierce2, Onecut1, Myo5a, Tmod2, Hmgcll1, Gm26903, ENSMUSG00000065037, C920006O11Rik, Cd109, Phip, Hmgn3, Gm29054, Sh3bgrl2, Dop1a, Ripply2, Syncrip, Adamts7, Tbc1d2b, U2surp, Gm28424, Tfdp2,
Rasa2, Slc25a36, Dzip1l, Acp3, Wdr82, Ifrd2, Gm16343, Usp19, Impdh2, Wdr6, Plxnb1, Cdc25a, Nbeal2, Lrrfip2, Clasp2, 4930520O04Rik, Oxsr1, Slc22a14, Acvr2b, Csrnp1, ENSMUSG00000111639, Trak1, Zbtb47, ENSMUSG00000097820, Ccdc13,
Tmem158, Fyco1, Usp27x, Gm14379, Ppp1r3f, Pqbp1, Timm17b, Gm14799, Mid1ip1, AA414768, Usp9x, Uxt, A230072C01Rik, Il13ra1, Pgrmc1, Akap17b, Slc25a43, Slc25a5, Septin6, C1galt1c1, Stag2, Gm37564, Rap2c, Hprt1, ENSMUSG00000087365,
Rtl8b, AW822252, Xlr, 3830403N18Rik, Smim10l2a, Gm2155, Ints6l, Slitrk4, Mtmr1, Hmgb3, Vma21, Cetn2, Nsdhl, Xlr4a, F8a, Xlr3c, Zfp92, Gm26726, ENSMUSG00000080829, Flna, Dnase1l1, Atp6ap1, Plxna3, ENSMUSG00000015290, Ikbkg,
G6pdx, Mpp1, ENSMUSG00000080254, Gm15378, F8, Fundc2, ENSMUSG00000080995, Zfx, Klhl15, Efnb1, Eda, Pdzd11, Kif4, Ogt, Jpx, ENSMUSG00000099189, ENSMUSG00000081004, Atp7a, Taf9b, Dach2, Cldn34c1, Timm8a1, Armcx2, Gprasp2, Esx1,
Trap1a, Tmem164, Ammecr1, Hsd17b10, Tspyl2, Mageh1, 9530051G07Rik, Prdx4, Sms, Yy2, Mbtps2, Sh3kbp1, Cdkl5, Scml2, Ap1s2, Piga, Fancb, Mospd2, Kdm5d
